microRNA set: regulation of endothelial cell differentiation (GO:0045601)
Species: Rattus norvegicus
Database: miEAA, GO Annotations indirect mature

microRNAs (4):
rno-miR-150-5p rno-miR-203a-3p rno-miR-29a-3p rno-miR-29b-3p
